# D-myo-inositol (1,4,5)-trisphosphate degradation

Organism: Homo sapiens
Source: Biocyc, Enrichment Map gene sets

Genes (13):
- INPP1 (inositol polyphosphate-1-phosphatase)
- BPNT2 (3'(2'), 5'-bisphosphate nucleotidase 2)
- INPP5A (inositol polyphosphate-5-phosphatase A)
- IMPA1 (inositol monophosphatase 1)
- OCRL (OCRL inositol polyphosphate-5-phosphatase)
- INPP5F (inositol polyphosphate-5-phosphatase F)
- INPP5K (inositol polyphosphate-5-phosphatase K)
- SYNJ2 (synaptojanin 2)
- SYNJ1 (synaptojanin 1)
- IMPA2 (inositol monophosphatase 2)
- INPP5B (inositol polyphosphate-5-phosphatase B)
- INPPL1 (inositol polyphosphate phosphatase like 1)
- INPP5J (inositol polyphosphate-5-phosphatase J)

Identifier: PWY-6363
